ZNF345 (zinc finger protein 345)
Homo sapiens, ChEA3 tissue library, endocrine glands

Content: genes co-expressed with the factor in samples of this tissue

Co-expressed genes (300):
ZIC1, TRIM13, SLC3A1, LMOD3, MSX1, ARID5B, RRN3P3, CPEB1, RBM8B, ZBTB8A, ASB15, C19orf67, ZNF566, MLIP, ALG14, ZNF578, NOX4, IL5RA, SLC25A48, FGF8, MYOG, CELF4, ZNF100, TTPAL, SCAI,
HMGN1P14, SLC2A4, RP13-93L13.2, TUBA5P, ADRB1, TP63, ZNF490, ZNF688, NHSL1, NOG, BACH2, DLX6, FCF1, ST8SIA1, EMX2, CNKSR2, CNDP1, GBP1P1, LAMB4, TTC28, HTATSF1P1, KLRK1, GFOD1, NEURL1, RP11-680E19.1,
RP11-43P5.1, DNAL1, RPL32P3, AFMID, PCDHGA10, LYPD4, MTCO1P25, SRGAP1, H2AC1, MOGAT3, RP11-462B18.1, PPM1N, RASGEF1B, PLD5, CDH15, HNF4A, PHACTR1, SINHCAFP3, GPR85, AC008686.1, PAGE2B, CACNA1A, DDX4, UBTFL11, CEP83,
RP11-38O23.4, HEPACAM, GALK2, RP1-34L19.1, KCNMB1, RBFOX3, ARHGAP42P5, DNAJB5P1, H4C15, RPS6KL1, DRC7, AC002429.5, LPAR4, KLLN, FZD7, RP11-257K9.8, EEF1A1P31, TEN1, TEN1-CDK3, PDGFA, GANC, AC110926.4, ASB11, GABRP, PRRG3,
DAW1, TCL1B, AC104389.2, DNAH3, ZBTB35, GRIN2A, DIS3L, RPGRIP1, EML6, MTND1P32, FGF23, ZNF383, ZNF708, CDH19, RBM14-RBM4, STK31, CXorf58, DPPA3, ZNF791, LIN52, SUGT1P2, GMFB, RP11-6B6.3, IL1RAPL1, RP11-177B4.1,
SMC1B, HYCC2, CTSV, GABARAPL3, SENP2, SLC7A14, AC000367.1, TPM3P9, ANKRD1, RP11-266L9.1, MIXL1, GPR35, SUSD5, HORMAD2, RPSAP48, RP11-113I24.1, B3GAT2, AC073055.2, LUZP4, CCR6, GDPGP1, RP13-580B18.2, RP11-1072N2.2, TCP11, SCN11A,
OR8B7P, RP11-138H8.4, RPS3AP1, RP11-123M21.2, FCRL2, RP11-467L19.8, RP11-366M4.17, OR3A1, OR8B6P, PAX3, OR13C3, SPO11, GARIN1B, RPL12P34, RP11-560B16.5, PCDHB17P, AC098831.4, RPS24P17, HERC2P7, DNAJC5G, RP11-603B24.1, HSPD1P11, GNMT, ENSAP1, PRAME,
EFNA5, RAD52, FHP1, HMGA1P3, MGAT4EP, SLC8A3, KCNH6, GPN2, SCGB2A2, NANOG, CYP2C19, RPL23AP28, ZNF570, IL12B, CDKL1, RNF168, DDX50P2, TPM4P1, SEPTIN12, MAST4, RPL23AP62, NCALD, PLEKHA3, ACTG1P19, DRGX,
SPATA22, AC008694.3, RP11-295H24.3, DNMT3L, RP3-514P16.1, SFI1, PRG4, SENP5, KCNJ15, PLAG1, MTMR8, RCL1, SNX31, MARCHF6, IL10, ZNF26, STYX, HS3ST3B1, TPI1P1, NPM1P35, HNRNPA3P12, RP3-499B10.3, RP11-65N13.6, MAEL, UGT2B11,
AXDND1, SPATA4, RPS15AP12, TBX6, REEP1, ZNG1E, UBE2N, KCNJ2, RP11-211G3.2, SYNGR4, RPL12P13, RP5-1107A17.2, GPR155, CYLC2, SGCG, RP11-277P12.6, CHST5, LIPH, TEX11, BMPR1B, HOXD10, PAX5, RPS24P13, TNFRSF9, LRRC37A9P,
OTC, RP11-312J18.5, SLCO5A1, BCDIN3D, SYT14, RANP4, FAUP2, AC006509.7, C17orf75, SYNPO2L, ZNF732, TNFSF13B, SYNJ2BP-COX16, GABPB1, MYADML, RP3-399J4.2, DPPA4, EPM2A, RP11-324H7.1, ANP32BP3, USP8, RAD51AP2, MAFF, NPIPB4, PER2,
RP11-29O13.1, RP11-290O12.1, IL40, RP11-567M21.3, GUSBP2, SHROOM1, SLC30A4, SCYL3, RP11-111M22.2, MOCS3, RP11-129B9.1, GTF2H2C, KNL1, MTHFD2P1, RPSAP29, RPL6P25, ZC3HAV1, FILIP1, KLHL30, RP11-349N19.2, AL360294.1, ARHGEF26, RP3-449O17.1, ITPRIPL1, RPS4XP9
